# ZNF267 (zinc finger protein 267)

Organism: Homo sapiens
Source: ChEA3, GTEx co-expression library
Content: the 300 genes whose expression follows the factor's most closely across GTEx samples

Co-expressed genes (300):
STK4 PTPN22 CXorf38 ST8SIA4 LYN IFNAR2 PLEK TASL DOCK2 BTK CRLF3 ARID3A HELB SAMSN1 LAT2 RAB8B BCL2A1 DCP2 MSL3 BATF GPR65 SP110 TLR6 CGAS LMNB1
CD53 SCLT1 PIK3CD CD48 DLEU2 MICB PLCG2 IRF2 CD86 PSMB9 REL SASH3 PTPRC NMI CD58 RIT1 RAC2 MYO1G IRF5 MX2 TAP1 GPR132 PIK3R5 SLFN12L LAPTM5
APOBEC3G PTPN6 NFKBIE MCTP2 IRAG2 SRGN NRROS GIMAP2 B2M STK17B MOB3A SLC15A4 TRIM25 USP15 RILPL2 STK17A ELF4 STX11 CLEC2D MIR3667HG GABPB1 NCKAP1L P2RY8 BAZ1A ANKRD44
SLAMF6 CAPZA1 IPMK FERMT3 SNX20 CARD8-AS1 PIK3AP1 APAF1 PATL1 NIN RBM15 LCP1 LINC00528 RINL PIK3CG ZNF586 MOB1A ISG20 CYTIP TNFRSF9 ARHGAP30 P2RY10 LPXN HMGB2 TNFAIP8
RUBCNL SCIMP RHOH GPR174 SPN SMCHD1 CYB5R4 ERI1 TNFSF13B LINC00426 ARPC5 GNGT2 LITAF CD274 LINC01215 RP2 TRIM22 TNIP1 CSF2RB IL27RA GRB2 LY86 GNA13 WDFY4 RNF149
VTI1A SP100 ADAM8 NFKB2 CD300A LSM6 RELT IKZF1 CYTH1 VAV1 UBE2J1 IL2RG ZC3H12D ITGA4 NFKB1 UBR5-DT CD52 NCF1C UBALD2 ACAP1 SLC12A6 TLR1 WIPF1 APOBEC3H NCF1
HLA-L CERKL APBB1IP IL10RB ZUP1 TRPV2 GRAP ZNF101 NPAT SP140 MYD88 IL21R GMIP SIT1 SNX11 APOBEC3D ARL11 EVI2B THEMIS2 VHL IRF7 MCUB TLR10 NAMPT CARD16
ADCY7 CSK PGS1 ARID3B DDX60L IKZF3 FYB1 GMFG PSMB8-AS1 CASP1 SH3KBP1 CFLAR-AS1 ZNF230 STK10 TRIM38 ARHGAP15 LCP2 CORO1A LY96 PFKFB4 RIPK2 DOK3 ZNF93 TRAF3IP3 GLA
CD37 HCP5 ZBTB34 APOBEC3B PPP1R18 INPP5D JAK3 CCR7 ARPC2 PSMB8 PLXNC1 RELB CSGALNACT2 SYK IL18R1 ARPC1B IFNGR2 RIPOR2 KLHL6 TMEM156 NCF2 IFI16 FGR TNF NUTM2B-AS1
MIS18BP1 MFNG ITGB2-AS1 TPK1 PATL2 RNF111 SLAMF7 SMNDC1 POU2F2 ITGAX AIM2 RALB MLKL TLR2 CASP4 TNFRSF8 VCPIP1 TRIM21 HLA-B ADGRE2 MAP4K1 ABHD13 HSH2D DCLRE1C NFKBID
RGS19 TIFA APOBEC3F LILRB1 RNASET2 SNAP23 GRK6 MEFV TMSB4X POLR1H TMEM131L BACC1 GPSM3 TRIM34 TMEM106A RGS18 NSUN3 HLA-F ALPK1 CASP8 CD84 CR1 COTL1 ALOX5 STAP1
CLEC7A MEF2B ZCCHC7 RMC1 DOK1 CCNK H3-3A FAS GPCPD1 RAB8A USP10 TSPOAP1-AS1 BIN2 IRAK3 OAS2 IFI30 SKAP1 ARHGAP25 KLLN IGFLR1 TET2 BTLA UNC13D CDC42SE1 RPS6KA1
